Gene set: osteopetrosis
Species: Mus musculus (genes given as human orthologs)
Database: Harmonizome dataset MPO Gene-Phenotype Associations
Description: An osteosclerosis that has_material_basis_in lack of bone resorption which results_in abnormally hard and brittle bones. (Human Disease Ontology, DOID_13533)
Link: http://www.informatics.jax.org/searches/Phat.cgi?id=MP:0000067
Set type: phenotype
Association: gene-phenotype associations from phenotyping studies of knockout mice
Measurement: association by various assays depending on phenotype

Genes (32):
TNFRSF11A, KL, HCST, SIGLEC15, DCSTAMP, MITF, MMP9, SPI1, FERMT3, FOS, LEP, ESRRA, CSF1, ACP5, SBNO2, SRC, COL1A1, ATP6V0D2, CLCN7, GSN, TNFSF11, JDP2, TCIRG1, TYROBP, LRRK1,
OSTM1, NFKB2, CSF1R, TP53, TRAF6, CTSK, GAB2
